# ZNF740 (zinc finger protein 740)

Organism: Homo sapiens
Source: ChEA3 tissue library, lymphatic
Content: genes co-expressed with the factor in samples of this tissue

Co-expressed genes (300):
OGA, ZNF594, RNF44, CYTH1, RBM33, ZBTB40, RP11-797H7.1, KANSL1, IKZF3, RAPGEF1, UBAP1L, ACIN1, ZC3H12D, SIDT1, DDX6, FAM53B, KDM2A, SRRM2, ZNF506, CHD2, DDX17, DIDO1, SYNRG, HNRNPA1P49, BOD1L1,
TUT4, TCEANC2, SECISBP2, ZBTB25, TRIM38, AKAP11, ARRDC5, VHL, WIPF1, UNKL, ITPKB, PLEKHF2, TRANK1, ZFC3H1, ETS1, CCDC88C, RESF1, LPAR5, SMCR8, HPS4, HINFP, FNBP4, UGT8, CTB-133G6.1, SLC7A6OS,
AKNA, KDM2B, GVINP1, CNTRL, OGT, TTC21A, MTERF4, SETX, PACS1, EPB41, RP4-816N1.8, DEPDC5, SMG1, BICRAL, SON, NKTR, SF1, ZNF737, TMEM131, NLRC5, CDK12, MLLT6, ARID1B, TRIM22, ZNF510,
PARP15, PPM1K, GGA2, USP24, RHD, CDK13, ACSS1, JADE2, WDR59, VMAC, CTC-281F24.3, RAB11FIP4, HEATR6, LRRC18, QRICH1, DNHD1, SBF1, TNRC6B, TRIM66, ZNF782, UNK, PRP4K, ASB14, RP11-564A8.8, RHBDF2,
POLG2, LPIN1, PRR12, EPM2AIP1, TTC22, CBFA2T3, LRRC37A4P, LENG8, DOCK8, AC011816.1, TNK2, GOLGA2P5, ATXN7, PARVG, ANKHD1, ATM, DCAF16, MECP2, DOP1A, SLC2A11, AMPD3, ARL10, FNBP1, WASH5P, CARNS1,
DYRK1A, KMT2A, STX16-NPEPL1, MYH7B, PDE7A, DOCK11, RP11-188C12.2, TATDN2, PRAG1, ANKMY1, ARID1A, TLE3, INPP5D, OTULIN, MYCBP2, BRD10, FCHSD2, ANKRD11, CYFIP2, FCMR, MAP3K14, ATP2A3, C15orf62, SAFB2, KDM3B,
EP300, PTK6, TAF4B, PCF11, ZNF776, BTBD6P1, PRRC2B, FMNL3, SPG11, BTBD18, WDFY4, ARHGAP45, ALOX12, MBP, CEP120, LINC02210, EEIG1, BTLA, PSD4, CLEC2D, NSUN5P1, DOCK10, SFI1, ZNF780B, POLG,
PTPRC, C4orf36, SF3B1, ZNF507, INO80, ZNF789, KHNYN, REL, CEP95, ADAM28, LARGE2, C12orf76, WDR33, PPP1R16B, SPATA32, AKT2, ARHGEF1, FAM78A, SLC13A4, SUDS3P1, ZNF101, MS4A1, HNRNPH1, DENND4A, CTD-2245F17.3,
KDM7A, ITSN2, HLA-DQA1, USF3, SETD1B, KRR1P1, PHC3, DBNL, ZNF397, ZNF551, SETD5, LRRC37A2, CREBBP, CTD-2010I16.1, SIK3, ST6GAL1, BAZ2A, PIK3C2B, TLR6, SLC38A1, CD37, CIITA, TMEM131L, RPL32P3, ZNF708,
IL24, CD84, DCAF17, LAX1, GRAPL, COA1, BTN3A1, SPDYE3, SMCHD1, DDI2, PAX5, SCAF8, RP11-330H6.5, ZBTB12, ACSF3, WDR91, MED28, IFNLR1, SHISAL2A, C12orf42, DDB2, ZNF623, AC093162.5, KDM4C, RPL7AP10,
IKZF1, TRAPPC10, PPP2R5C, MTMR1, SEBOX, ZNF329, ZNF317, ASB16, LINGO3, MTX3, SP140L, CASP8, STAT6, ZNF141, ZNF721, STK17A, MPHOSPH8, STKLD1, TRIM14, PRRC2C, RUBCN, SETD1A, KIF21B, ZBTB26, BTAF1,
PPP1R3E, MSL2, GSDMB, CREBZF, TMC8, SH2D6, BRD2, ZIK1, NCOA3, NUP210, RAD51D, ZNF107, DPP8, LY75, ZNF514, MYSM1, CNOT1, PROX2, SP140, ZNF17, BBIP1, ZNF783, PRCD, PHACTR2P1, ZNF398
